Compound: PD138850
Species: Homo sapiens
Database: Probes & Drugs

Targets (4):
- CTSB (cathepsin B): covalent; biochemical pActivity 6.71
- CTSD (cathepsin D): biochemical pActivity 7.51
- CTSL (cathepsin L): covalent; biochemical pActivity 5.77
- CTSS (cathepsin S): biochemical pActivity 6.1
